Organism: Caenorhabditis elegans
Source: Gene Ontology annotations
Aspect: molecular function
Evidence codes: IDA direct assay

Genes annotated directly (2):
- spp-1 (Saposin B-type domain-containing protein): enables, IDA PMID:22519640
- spp-12 (Saposin B-type domain-containing protein): enables, IDA PMID:22519640

GO term: pore-forming activity
An activity in which a protein is inserted into the membrane of another cell where it forms transmembrane pores. Pores disrupts the integrity of the cell membrane, resulting in deregulated ion homeostasis, cellular dysfunction, and can result in cell death.
Identifier: GO:0140911
Synonyms: pore forming activity
Parent terms: is a molecular_function
